Organism: Homo sapiens
Source: Harmonizome dataset GeneRIF Biological Term Annotations
Set type: biological term
Association: gene-biological term associations from literature-supported statements describing functions of genes
Measurement: association by literature curation

Genes (534):
ANGPT1, GSK3B, TFAM, MMP9, G6PD, SELP, GNL3L, NOTCH2, RBP4, MAPK1, CXCL10, STMN1, S100B, TYRP1, CSTB, GJB1, MAGEC2, GJA1, CTAG1B, BHLHA9, KL, ALPL, CEBPA, CXCL8, GNAS,
KRAS, GREM1, KMT2A, SOD2, VIM, DISC1, MIR9-2, HLA-DRB1, AKR1C2, SCYL1, SGSH, UMOD, CNR1, ELAVL1, CDH1, SSTR5, POLQ, SLC6A4, B3GAT1, MECP2, JAG2, ITGB1, BIN1, HEXD, PEA15,
MMP7, TNC, HLA-DQB1, MGAT2, BSG, NPY2R, APP, IL24, STAT1, TRAF1, APLN, DRD2, IL18, CRTC2, CALM1, HDAC1, ICAM1, STAT3, IRF1, VWF, IL12A, IL11, GSTP1, LMNA, OGG1,
CYBA, IER3, SLC12A2, CTNND1, HTR2A, SREBF1, MKI67, FBLN5, PLD1, TPH1, FRZB, CLDN7, CDH11, CCL19, CCN2, MSH2, SLC22A2, NME1, PTGS2, SSTR2, SERPINA12, GP9, SLC26A4, LCN2, IL33,
GJB2, F8, TRPV1, FAS, JAK2, CD40LG, APOH, ELN, C1QA, PEX5, GALNT1, DES, ADRB3, AGER, NDRG1, TNNC1, NAT2, VLDLR, MC4R, TFPI2, MAGEA4, SULT1E1, HMGA1, F2RL1, NRF1,
HDAC2, RELA, CHGA, ENG, LPL, GLP1R, TERT, LEPQTL1, CXCL12, PTPN22, HPSE, WNT7A, CD58, YWHAE, ERBB2, STMN3, GUCY2D, P2RY12, CRP, IGF1R, CASP1, PDGFB, MYCN, S100A8, RAB27B,
GHRL, CAPN1, APOBEC3F, CSNK2A1, KCNQ1, KCNQ1OT1, PLAU, EGFR, HGF, TOP2A, MTOR, IL6, FOXC2, JAG1, CGA, CCR5, PRL, KRT19, PTP4A3, TCOF1, PTEN, GPR143, RACK1, RASSF1, TNF,
CAMKK2, TNFSF4, APOE, TGFBR1, BCL2L1, RB1, PDCD1, SELPLG, SLC8A1, IRS2, DBP, NAT1, GHSR, CD226, PNPLA3, PAPPA, TIMP2, GAST, NFKB1, PI3, ATP2B1, FLNA, TGFB1, DUOX2, COMT,
MT-TK, KLF4, FGG, ABCA4, KDR, RNASE3, UROD, H19, FLT3, MTTP, ANXA2, FRK, MACROD1, RWDD3, KIF11, YWHAQ, FOXP2, HRH4, GH1, FUS, CYP2C19, ATP7B, IL1B, EIF4E, MMP3,
TIMP1, BAX, MLANA, EPO, DRD1, DPP4, MYC, CSNK1E, FGF23, GJA3, BDNF, IL2, AQP2, PRDX6, ABCB4, NAMPT, IRAK1, RETN, DAO, S100A7, ADH1B, CCL2, DEF6, PPBP, ENTPD3,
PYY, MLH1, TYR, PGR, KLF2, RPS4Y2, HEXA, MYOC, HEXB, CLOCK, CYP2D6, IL4, KNL1, UCN, ADM, CRYGS, UBE2D3, ADIPOQ, C3, A2M, FGF2, HDAC3, CXADR, BAK1, CD59,
VCAN, IL13, OCA2, BRAF, TBXA2R, CYP3A5, XIRP1, NPPB, MYO7A, ABCG2, NPM1, FFAR4, IDO1, SRSF3, DEPP1, HP, ITGB3, FKRP, NRXN3, BEST2, BMP7, EBAG9, GSTT1, PRPS1, IGF2,
SLAMF1, PTTG1, TACR3, ESR2, EIF2AK2, ATP5PF, MVP, SERPINE1, PTK6, GJB6, PTGDR2, PLA2G2A, PDE4D, BACE1, ADRB2, POMC, RARB, CCL5, IRF3, KIT, ANXA6, ITPA, SSTR4, BEST4, CALR,
KCNE1, F9, DMD, HDAC4, CST3, TECTA, CRYBB2, DSPP, IGF1, FBN1, PTGDR, MC1R, HIF1A, CYP21A2, DMPK, RTN4, PLAT, CADM1, TLK1, TNNT3, CD14, NF2, KCNJ11, IL10, PIN1,
FLT1, FGF7, IDE, MS4A2, GRN, CCL21, C1QTNF1, GLS, HLA-B, SLC45A2, NPC1L1, SNRPN, PLCB1, CDKN2A, TREM1, CNMD, NOS3, F7, PTH, HMOX1, FKTN, ODC1, ITGA2B, FCER2, ATP2B4,
CD2, MICA, MIR29A, CETP, SLC4A1, PPARG, F2, PON1, LEPR, ACHE, PXN, CHRNA4, LEP, RET, CSF2, KCNK18, UTF1, GSTM3, PGA3, BCHE, DSG2, SNCB, PTK2, CR2, PRKCI,
TLR4, NCOA2, MUC5AC, CR1, PARVA, SLC7A10, LHX6, FABP2, PROM1, IL5, PLA2G7, CXCL11, GP1BB, HLA-G, GSTM1, BCL2, TNFRSF4, SLC9A3, ITGB1BP2, ME1, VEGFD, HHEX, GP1BA, CAPN2, SLCO1B1,
SHBG, SOX10, BIRC5, GSTO2, CDKN1A, ACE, EDN1, CD55, SLC40A1, PLAUR, MYLK2, AKT1, CACNA1S, PGF, YWHAZ, PDIA3, PML, MDM2, ESR1, RGS19, S100A9, ERVFRD-1, PEPD, IFNA1, VEGFA,
BRCA2, RUNX1T1, MTHFR, TNFSF13B, IL7, MIR21, TP53, CXCL9, NEFL, CCR7, NTSR2, VCAM1, INHBB, NEFH, OSM, ACKR2, INSR, GPR39, PRKN, NR1I3, MAPT, PROC, ABCC1, PRNP, EPHA2,
VANGL1, ALDH2, TGFBR2, GDI1, PGC, CXCR4, MMP2, SCNN1A, LYZ, CTLA4, KAT2B, MUC1, SCD, FUT4, SLC4A11, ERVW-1, EGFL7, CTNNB1, PRAME, BEST3, STS, ALDH1A1, GUSB, EIF1, CA2,
AR, TF, LRRK2, PDGFRB, AFP, CCNE1, UGT1A1, GP5, BRCA1, ATM, FZD4, TAP1, CELF1, IFNG, SOD3, CD4, ABCB1, HAMP, UCP1, VDR, POU5F1, ANGPTL4, SNCA, PEX26, HMGA2,
BGLAP, SERPINA6, ETS2, RUNX1, ACE2, CD82, CDX2, HRAS, CHMP2B

Set: degree
